Organism: Mus musculus
Source: Enrichr library Tabula Muris
Set type: marker genes of a cell type
Resource: https://tabula-muris.ds.czbiohub.org/

Genes (79):
Aldh2 Bank1 Bcl11a Blk Blnk Btk Btla Capg Cd19 Cd22 Cd37 Cd38 Cd55 Cd74 Cd79a Cd79b Cd81 Cd83 Chchd10 Chst3 Ciita Cnn3 Ctsh Ctss Ctsz
Cxcr5 Cybb Cr2 Dok3 Ebf1 Fcrl1 Fcrla Filip1l Gga2 Hhex Hvcn1 Ifi30 Iqsec1 Irf5 Irf8 Lmo2 Ly6d Ly6e Ly86 Lyn Mef2c Mif4gd Ms4a1 Myo1e Myo1c Napsa Notch2
Pax5 Pik3c2b Pkig Plaur Pou2af1 Pou2f2 Ptpn6 Ptprj Pxk Ralgps2 Rasgrp3 Rnase6 Sdc4 Serinc3 Serp1 Snn Snx2 Sp140 Spib Swap70 Syk Tcf4 Tnfrsf13b Tnfrsf13c Unc93b1
Vpreb3 Wdfy4

Set: B Cell Spleen CL:0000236
